# Foxf1 (forkhead box F1) (part 2 of 2)

Organism: Mus musculus
Source: UniBind robust binding sites
Method: ChIP-seq peaks with a well-placed motif match, within 1000 bases of a transcription start site; from most of the collection's experiments

Genes with a site, most supported first, continued:
Cfap43, Gsto1, ENSMUSG00000092966, Itprip, AA387883, Xpnpep1, Gm30381, Add3, Mxi1, ENSMUSG00000097636, Dusp5, Smc3, Pdcd4, Tcf7l2, ENSMUSG00000099746, ENSMUSG00000117827, Gm32441, Ccdc186, Ablim1, Gfra1, Pnliprp2, ENSMUSG00000043623, Fam204a, Olah, Meig1,
Fam107b, Gm13181, ENSMUSG00000087355, Gm13175, ENSMUSG00000086018, Bend7, Sephs1, Camk1d, Upf2, ENSMUSG00000087485, Usp6nl, ENSMUSG00000118578, Gm13391, Gm38386, ENSMUSG00000025783, 8030442B05Rik, Gm37975, Stam, Stamos, ENSMUSG00000070271, Cacnb2, Gm3363, Armc3, 4930447M23Rik, Msrb2,
4921504E06Rik, Otud1, Gm13346, Etl4, Gm13362, Acbd5, Spopl, Il1rn, Gm13387, Tor4a, Ndor1, Tmem203, Kcnt1, Egfl7, Gm20532, Snora17, Snhg7os, Rexo4, Adamts13, Gm25541, Gm13421, Rxra, Tsc1, ENSMUSG00000083115, ENSMUSG00000089597,
Mir133c, Set, Tbc1d13, Spout1, Kyat1, Sh3glb2, Cstad, Gpr107, D330023K18Rik, Ass1, Aif1l, ENSMUSG00000050592, Prrc2b, Pomt1, ENSMUSG00000086216, Mir3154, Mir199b, Slc25a25, St6galnac6, Ak1, Sh2d3c, Lrsam1, Rpl12, C230014O12Rik, Cutal,
Ggta1, ENSMUSG00000081421, Dab2ip, Pdcl, Mir5128, Gm27197, Gm25081, ENSMUSG00000108210, Zeb2, Zeb2os, ENSMUSG00000098566, Gm13470, ENSMUSG00000083866, Gm13481, Gm28639, Nmi, Rif1, Nr4a2, Gm13572, Baz2b, ENSMUSG00000086603, Gm13571, Tbr1, Gm13565, Scn7a,
Gm38236, Spc25, Klhl23, Ubr3, Tlk1, ENSMUSG00000088066, Itga6, Rapgef4, Cdca7, Sp9, Scrn3, Cirsr, Wipf1, Chn1os3, Chn1, Atf2, Atp5mc3, Gm28309, ENSMUSG00000052371, Haglr, Gm14427, Fkbp7, Plekha3, Gm14469, Gm13684,
Tfpi, Smtnl1, Slc43a1, Or5ak4, Madd, Cstpp1, Harbi1, Atg13, Ambra1, Chrm4, ENSMUSG00000085976, Gm13792, Gm13802, ENSMUSG00000083009, Gm13889, Alkbh3os1, Hsd17b12, Prr5l, ENSMUSG00000085417, ENSMUSG00000085110, Cd59b, Gm10799, Cd59a, Depdc7, ENSMUSG00000098946,
ENSMUSG00000099243, Pax6, ENSMUSG00000074981, ENSMUSG00000105450, Gm22813, Mettl15, ENSMUSG00000064779, Fibin, Nop10, Slc12a6, Fmn1, ENSMUSG00000085448, Dph6, Gm13972, Gm28492, Gm13976, 4930528P14Rik, 3110099E03Rik, Meis2, G630016G05Rik, ENSMUSG00000086328, ENSMUSG00000081842, 4930412B13Rik, Gm36979, Gm13986,
Gm29233, Bmf, Plcb2, Knl1, Gchfr, Ndufaf1, Rpap1, Tyro3, Pla2g4b, Tmem87a, Ganc, Zfp106, Mfap1b, Wdr76, Mfap1a, Golm2, Gm14019, Ctdspl2, Spata5l1, Sqor, Slc24a5, Gabpb1, ENSMUSG00000098024, Ncaph, Astl,
Kcnip3, Acoxl, Bcl2l11, Gm14009, Gm14010, Morrbid, Gm14011, Tmem87b, Chchd5, Gm14029, Slc20a1, Gm56350, ENSMUSG00000087528, Il1a, Snrpb, ENSMUSG00000077004, Siglec1, Ap5s1, Gm14282, Gm14281, Rassf2, Slc23a2, Gm38455, ENSMUSG00000098578, Tmx4,
4930545L23Rik, Ankef1, Btbd3, ENSMUSG00000086450, ENSMUSG00000083215, Zfp133-ps, Slc24a3, ENSMUSG00000001768, Kiz, Xrn2, Nkx2-4, ENSMUSG00000086509, Thbd, Gm14119, Gm14120, Cst3, Zfp1001, Entpd6, Psmf1, Mir1953, Csnk2a1, Trib3, Sox12, ENSMUSG00000089684, H13,
Dusp15, Tspyl3, Dnmt3b, ENSMUSG00000079000, ENSMUSG00000083732, E2f1, Pxmp4, Zfp341, ENSMUSG00000097602, Itch, Gss, ENSMUSG00000085010, Nfs1, Romo1, Gm14225, Tgif2, 5730471H19Rik, Tti1, Lbp, Snhg17, Dhx35, Gm14221, Chd6, Gm45447, Gm11454,
Serinc3, 0610039K10Rik, ENSMUSG00000087129, Pkig, Gm11455, Rbpjl, Sys1, Wfdc16, Wfdc9, Ncoa5, Cd40, Elmo2, Slc2a10, ENSMUSG00000085274, Zmynd8, Gm11465, ENSMUSG00000092796, Gm11468, Prex1, Ddx27, Nfatc2, Atp9a, ENSMUSG00000080415, Mims2, ENSMUSG00000093160,
Phactr3, Osbpl2, Zfp512b, Prpf6, Pcmtd2, Gm17308, ENSMUSG00000103881, Zfhx4, Tpd52, Zbtb10, Zfp704, Pag1, ENSMUSG00000102834, Zfand1, Chmp4c, ENSMUSG00000102699, Gm37979, Armc1, Dnajc5b, Crh, ENSMUSG00000048106, Cp, Gm29137, Tbl1xr1, Ect2,
1700125G22Rik, ENSMUSG00000102186, Mir3092, Pld1, Mir466q, Gm33051, ENSMUSG00000102574, ENSMUSG00000085702, Gm37652, Mecom, Actrt3, Mynn, Lrrc34, Lrriq4, Skil, Pik3ca, Il2, Gm12532, Gm43820, Rpl31-ps15, Gm42752, Gm42751, ENSMUSG00000105359, Gm7815, Gm23796,
Hspa4l, Jade1, Pabpc4l, Pcdh18, Slc7a11, Gm29230, 4930577N17Rik, Gm5103, Gm37342, Maml3, Gm38000, Gm38252, Gm30074, Gm37170, Gm20750, C130075A20Rik, Gm43804, Gm10985, Gm24851, Postn, Gm42608, Gm42842, Tm4sf1, Wwtr1, ENSMUSG00000036381,
P2ry13, Igsf10, Gm38186, Mbnl1, Gm37589, ENSMUSG00000103502, A330015K06Rik, ENSMUSG00000103641, Shox2, Mlf1, Schip1, Il12a, ENSMUSG00000102677, Gm35584, Mir15b, Gm43326, Gask1b, ENSMUSG00000102191, Tdo2, Map9, Mnd1, Trim2, 4930565D16Rik, Tmem154, Fbxw7,
Sh3d19, Cd1d2, Pear1, Prcc, Hdgf, Mrpl24, Mef2d, 1700113A16Rik, Arhgef2, Adam15, Cks1b, Shc1, Pbxip1, Gm55835, Atp8b2, Jtb, Gatad2b, ENSMUSG00000105350, S100a13, S100a1, S100a10, Rorc, Snx27, Selenbp1, Pip5k1a,
Golph3l, Gm42671, Adamtsl4, Aph1a, Ca14, Otud7b, H3c15, Gm20632, ENSMUSG00000093507, ENSMUSG00000094812, ENSMUSG00000074398, Itga10, Gphr, Gja5, Fmo5, Hmgcs2, Ptgfrn, ENSMUSG00000072381, Gm42679, Sike1, Dennd2c, Hipk1, Bcl2l15, Ptpn22, ENSMUSG00000088016,
Dram2, Cept1, Csf1, ENSMUSG00000106359, Gstm2, Gm43746, Gnai3, Gm12523, Gm43099, ENSMUSG00000088185, Gm43435, Tmem167b, Gm43097, Eeig2, ENSMUSG00000105729, Gm26544, Gm29151, Sass6, Trmt13, Gm43542, 1700061I17Rik, Rwdd3, A530020G20Rik, Abca4, Gm43157,
Gclm, Gm42836, Gm43569, Gm43568, 4930447N08Rik, Mettl14, Tram1l1, Ndst4, ENSMUSG00000086679, Ank2, C230031I18Rik, Pitx2, Enpep, Elovl6, Gm35986, Pla2g12a, Gm43210, Rpl34, Gm42997, ENSMUSG00000088522, Gm43350, Lef1, Lef1os1, Cyp2u1, ENSMUSG00000097761,
ENSMUSG00000106130, Cxxc4, Gm42807, Gm42822, ENSMUSG00000105545, 1700006H20Rik, ENSMUSG00000105325, ENSMUSG00000088932, Dapp1, 1110002E22Rik, Trmt10a, Mttp, Gm16559, ENSMUSG00000105396, Gbp5, Gbp3, Gbp2, 9530052C20Rik, Clca3a1, Rpf1, ENSMUSG00000048652, Prkacb, Gm10288, Adgrl2, Gm43573,
Gm43572, ENSMUSG00000105797, ENSMUSG00000106515, 4930555A03Rik, Gm42949, Ifi44, Dnajb4, Rpl29-ps1, 4930482G09Rik, Gm43527, Ankrd13c, Srsf11, ENSMUSG00000083186, ENSMUSG00000085295, Nsmaf, Tox, 8430436N08Rik, ENSMUSG00000096388, Chd7, Rps11-ps3, Gm11827, Ccne2, Virma, Fsbp, Gem,
ENSMUSG00000085027, ENSMUSG00000080359, Runx1t1, Otud6b, Ttpa, Epha7, Bach2, Pm20d2, Pnrc1, Tzmp1, Topors, ENSMUSG00000094959, ENSMUSG00000095871, Mir5123, Fam219a, Il11ra1, Rusc2, Ccdc107, Rmrp, Tpm2, Spag8, Reck, Gne, Grhpr, Zbtb5,
1700055D18Rik, Tomm5, Frmpd1os, Stra6l, Alg2, Sec61b, Msantd3, Cavin4, Abca1, ENSMUSG00000083735, Slc44a1, Fsd1l, ENSMUSG00000084144, ENSMUSG00000085020, ENSMUSG00000073846, D630039A03Rik, E130308A19Rik, Snx30, Slc31a2, Hdhd3, Rgs3, 8030451A03Rik, Cdk5rap2, ENSMUSG00000081890, Mpdz,
ENSMUSG00000087540, Gm12914, ENSMUSG00000086293, Psip1, Focad, Cdkn2a, Gm12608, ENSMUSG00000098669, Tek, Junos, Gm28096, ENSMUSG00000085835, Cyp2j9, ENSMUSG00000048747, Nfia, Gm24203, Usp1, Foxd3, ENSMUSG00000086096, Pgm1, Gm12801, E130102H24Rik, Dnajc6, Lepr, Pde4b,
Sgip1, Gm44037, 4933424M12Rik, 4930407G08Rik, Scp2, Coa7, Tut4, Orc1, Prpf38a, 8030443G20Rik, Osbpl9, Eps15, ENSMUSG00000082771, Cdkn2c, Foxd2os, Pdzk1ip1, Gm12849, Gm12951, Gpbp1l1, ENSMUSG00000098491, Ptch2, Kif2c, ENSMUSG00000095676, ENSMUSG00000096280, Rnf220,
ENSMUSG00000087228, Dmap1, Slc6a9, Cdc20, Tie1, Gm12862, Hivep3, Scmh1, Cited4, ENSMUSG00000082200, Ppt1, Cap1, Hpcal4, ENSMUSG00000081528, Macf1, Mrps15, Lsm10, Zmym1, Tlr12, Rbbp4, Zbtb8os, Pef1, Tmem200b, Gm12992, ENSMUSG00000084869,
Snora73a, Snhg3, Phactr4, Dnajc8, Ptafr, ENSMUSG00000081647, Wasf2, Map3k6, Wdtc1, Gpn2, Mir7227, Hmgn2, Dhdds, Zfp593, Pdik1l, Stmn1, ENSMUSG00000092812, Mtfr1l, Syf2, Gm12982, ENSMUSG00000085002, Srrm1, Gm37270, Nipal3, Il22ra1,
Id3, E2f2, ENSMUSG00000092848, ENSMUSG00000093294, ENSMUSG00000101493, Cda, Pla2g2c, Ubxn10, Capzb, Gm21969, Rcc2, Necap2, ENSMUSG00000103366, ENSMUSG00000085395, Dnajc16, Gm13062, Gm13052, Gm15969, Pex14, Pik3cd, ENSMUSG00000084807, Gm13065, Rere, Errfi1, 1700045H11Rik,
Tnfrsf9, Camta1, Klhl21, Gm9768, Tnfrsf25, ENSMUSG00000098385, Tprg1l, ENSMUSG00000097871, Gm13133, Tnfrsf14, Vwa1, Gm16008, Gatad1, Akap9, Gm43623, Cdk14, Sema3a, Sema3e, Cacna2d1, Hgf, Cd36, Phtf2, Tmem60, Rsbn1l, A630072M18Rik,
Rpl31-ps21, Fam185a, Ccdc146, Lrrc17, Gm42509, Srpk2, Agap3, ENSMUSG00000104190, Nub1, Prkag2, Shh, 9530036O11Rik, Ube3c, Dnajb6, ENSMUSG00000053121, Otof, Cenpa, ENSMUSG00000107201, Emilin1, Cad, Zfp513, Slc4a1ap, Supt7l, AI839979, Mrpl33,
Plb1, Ppp1cb, Gm43312, Yes1, ENSMUSG00000107277, Gm43852, ENSMUSG00000081618, Spon2, Nsd2, Rnf4, Gm42867, Add1, Nop14, Grk4, Gm43791, H2af-ps1, Gm42507, Tmem128, Slc2a9, Nkx3-2, Gm20156, C1qtnf7, Gm43022, Cc2d2a, Gm43184,
Gm43183, Fgfbp1, Gm42966, Gm36017, Gm42981, ENSMUSG00000105224, Ncapg, 1600023N17Rik, Slit2, Gm43266, Gm42481, Gm15819, Tbc1d1, C030018K13Rik, Gm43837, Klf3, Tlr1, Tmem156, Rfc1, Phox2b, Gm42737, 4930425K10Rik, Gnpda2, Zar1-ps, ENSMUSG00000106735,
Scfd2, Gm17906, Chic2, ENSMUSG00000106900, Gm19583, Pdgfra, Gm42802, Gm42803, ENSMUSG00000107061, Kdr, ENSMUSG00000107020, Gm43658, Gm34648, Tecrl, Gm43057, Ythdc1, Utp3, Grsf1, Adamts3, Gm43086, Cxcl1, Art3, Cxcl10, ENSMUSG00000088777, 2010109A12Rik,
Ccni, ENSMUSG00000094471, Cnot6l, Gm42603, Gm43147, Gm33370, Gm33100, ENSMUSG00000105801, Antxr2, Gm42759, Prdm8, Fgf5, ENSMUSG00000089809, 4930522N08Rik, Arhgap24, Hsd17b11, Mir5619, Gm43545, Gm43333, Dmp1, Ibsp, Pkd2, Abcg3, Gm43855, Gbp9,
Gbp8, Gbp4, Gbp10, Gm43302, Gbp6, Gbp11, Rps15a-ps5, Gm43817, Hfm1, Btbd8, Gm26692, ENSMUSG00000105421, Gm9850, Zfp1007, ENSMUSG00000072762, Chfr, Golga3, ENSMUSG00000086247, Ulk1, Gm42780, Gm43677, E130006D01Rik, ENSMUSG00000105376, 1700028D13Rik, Gm26953,
ENSMUSG00000098395, ENSMUSG00000099235, Gm27004, Gm43246, 2900026A02Rik, Lhfpl7, Sart3, Iscu, Myo1h, Kctd10, Ube3b, ENSMUSG00000086302, ENSMUSG00000107256, Oasl2, Oasl1, Gm13822, Pop5, Sirt4, ENSMUSG00000086849, Rplp0, Rab35, 1110006O24Rik, Ccdc60, Gm13839, B230112J18Rik,
Hspb8, Taok3, ENSMUSG00000098072, Gm43274, Gm43051, Gm43782, Gm31314, Tbx3, Gm5563, ENSMUSG00000064617, Tpcn1, Fam216a, Gpn3, Arpc3, P2rx7, Gm10064, Kdm2b, A930024E05Rik, Setd1b, Mlxip, Gm15747, Gm42907, Gm43661, Pitpnm2, Pitpnm2os2,
Rilpl2, Ddx55, Gm42838, Ncor2, Dhx37, Gm43752, Fzd10os, Fzd10, Vkorc1l1, Tmem248, Tyw1, ENSMUSG00000099255, Castor2, Gm15627, Rcc1l, B230377A18Rik, Gm43481, Mir7228, Cldn13, Cldn4, ENSMUSG00000106913, Hip1, Orai2, Prkrip1, Cux1,
Trim56, Ufsp1, Mir8116, Slc12a9, Ephb4, ENSMUSG00000106237, Mospd3, ENSMUSG00000105408, Spacdr, Ap4m1, Mcm7, Lamtor4, Get4, Gpr146, Ints1, Mafk, ENSMUSG00000087248, Mad1l1, Gm42805, Chst12, Ttyh3, Gm43557, Wipi2, Fbxl18, Actb,
Zfp12, Rac1, Tecpr1, Gm43267, Dmrt1i, Gm15739, Pan3, Gm43156, Slc46a3, Mtus2, Gm15721, 2210417A02Rik, Gm15409, ENSMUSG00000108207, Gm42791, 5930430L01Rik, Gm15411, Hmgb1, Gm24105, ENSMUSG00000105790, Tex26, ENSMUSG00000107112, Gm8675, Stard13, Samd9l,
Gng11, Bet1, Gm37883, Col1a2, Gm43921, Casd1, Gm26556, Pon1, Asb4, Pdk4, 1700019G24Rik, Sem1, Foxp2, Cav2, Gm29591, Met, Ing3, Cadps2, Iqub, Pot1a, Gm37940, Impdh1, Smkr-ps, ENSMUSG00000095989, Zc3hc1,
Cpa2, ENSMUSG00000086542, ENSMUSG00000098260, ENSMUSG00000099073, Gm44296, Mir335, Klf14, Gm14532, Podxl, Plxna4os1, Exoc4, Lrguk, Akr1b10, Akr1b7, Cald1, ENSMUSG00000060411, Tmem140, Slc23a4, D630045J12Rik, Zc3hav1, Ubn2, Tbxas1, Mkrn1, Gm10244, Braf,
Casp2, 2010310C07Rik, Gm44470, Gm4877, Ezh2, Rny3, Mir704, Zfp282, Zfp212, ENSMUSG00000093085, AI854703, Gimap4, Gimap6, Aoc1, Gm10242, Gpnmb, Fam221a, Osbpl3, Cycs, 5430402O13Rik, C530044C16Rik, ENSMUSG00000118645, Gm6559, Skap2, Gm44077,
Rps19-ps14, 5730596B20Rik, Hoxa6, Hoxa3, Gm28308, Hoxa7, Hoxa11, ENSMUSG00000098435, ENSMUSG00000098683, ENSMUSG00000098717, ENSMUSG00000098969, ENSMUSG00000102373, Creb5, Chn2, ENSMUSG00000086946, Mturn, Gars1, Aqp1, Pde1c, Kbtbd2, ENSMUSG00000108080, Ppm1k, Abcg2, BB365896, Gm45060,
Gm45061, Ccser1, ENSMUSG00000097924, Prdm5, ENSMUSG00000085689, Gm31520, Gng12, ENSMUSG00000053442, Rpia, Rpl34-ps1, Krcc1, Mir8112, Rmnd5a, Atoh8, Vamp8, Mat2a, Particl, Gm26640, Dnah6, ENSMUSG00000107440, Gm20383, Gm45145, Paip2b, Dysf, Gm10445,
Cyp26b1, Gm43954, Gm43588, Dusp11, 4930553P18Rik, ENSMUSG00000101655, Mxd1, Snrnp27, Gfpt1, Gm44418, Antxr1, Arhgap25, Gm44198, Cnbp, ENSMUSG00000107798, Gm5577, ENSMUSG00000108010, Gm44265, ENSMUSG00000097730, Gm43999, Gm43937, Abtb1, Gm15612, Plxna1, Slc41a3,
Gm44123, Gm44278, Gm45217, Fgd5, ENSMUSG00000087317, Gm17797, ENSMUSG00000097462, Gm43923, AY512915, Tafa1, Tmf1, Gm44102, Foxp1, Gm20705, Eif4e3, Gm33201, Pdzrn3, Gm44169, Trnt1, Crbn, ENSMUSG00000098674, ENSMUSG00000100219, ENSMUSG00000044574, Mtmr14, Emc3,
Fancd2, Gm44232, Vgll4, Gm17482, Timp4, Tmem40, Plxnd1, Depp1, ENSMUSG00000108038, Rasgef1a, ENSMUSG00000118520, Adipor2, Wnt5b, Ccdc77, Slc25a18, Atp6v1e1, Usp18, Phc1, Apobec1, Gm5112, Gapdh, Tapbpl, Mir8113, Tspan9, Clec2g,
Clec2f, Gm26160, ENSMUSG00000098268, 2310001H17Rik, Gm47861, Tmem52b, Gabarapl1, ENSMUSG00000097675, Magohb, Gm44958, Gm17089, Mansc1, ENSMUSG00000108196, Dusp16, Crebl2, Lockd, Hebp1, Gm44274, Emp1, ENSMUSG00000065187, H4c16, Gm43969, Art4, Mgp, Rerg,
Plekha5, Gm30524, Slco1a8, Sox5, Sox5os3, ENSMUSG00000086731, ENSMUSG00000087277, Gm25373, Gm43931, Gm44086, Gm44085, Klhl42, Gm44022, Tmtc1, Sinhcaf, Dennd5b, Myadm, Tfpt, Prpf31, Ppp1r12c, Gm15873, Hspbp1, Kmt5c, Zfp524, Fiz1,
Gm44973, Gm45069, Mir3099, Clcn4, Mir5620, Gm45409, C5ar2, Strn4, Prkd2, ENSMUSG00000108471, Pglyrp1, Nanos2, Fbxo46, Rtn2, Fosb, Relb, Zfp180, Zfp61, Rabac1, Cic, Lipe, Cxcl17, Dmac2, B3gnt8, Bckdha,
Exosc5, B9d2, Prx, Akt2, Map3k10, Gm44744, Gmfg, Ech1, Gm44699, Ryr1, Kcnk6, Ppp1r14a, Zfp27, Mir7668, 1700020L13Rik, Wdr62, Arhgap33, Rbm42, Tmem147, Tmem147os, Fxyd1, Hpn, Gm10640, Garre1, Cebpg,
ENSMUSG00000108333, ENSMUSG00000093153, Dpy19l3, Gm38340, Zfp536, Plekhf1, AW146154, Gm20449, Zfp976, Zfp975, Zfp715, Etfb, Etfbl, Emc10, Garin5a, Nr1h2, Atf5, ENSMUSG00000074141, Nup62, Irf3, Fcgrt, Mir150, ENSMUSG00000110279, Pih1d1, Aldh16a1,
Trpm4, Ftl1, ENSMUSG00000110350, Tsg101, Misfa, Spty2d1, Gm32031, Mrgpra6, Mrgpra9, Gm45282, ENSMUSG00000108950, Gm37613, ENSMUSG00000093019, Mir344g, A330076H08Rik, Mkrn3, Gm44718, Klf13, ENSMUSG00000108620, Mir6416, Nsmce3, Tjp1, 1810008I18Rik, Gm44752, Gm44753,
ENSMUSG00000108846, Lrrc28, Ttc23, 4833412C05Rik, Gm39027, Igf1r, Pgpep1l, 6030442E23Rik, ENSMUSG00000099853, Gm36633, 1700011C11Rik, Rgma, A730056A06Rik, Gm44645, ENSMUSG00000108812, Gm44686, ENSMUSG00000087896, AU020206, Gm26729, Isg20, ENSMUSG00000108460, Polg, ENSMUSG00000108599, Gm45168, Ticrr,
Arpin, Gm21057, Ttll13, Vps33b, Unc45a, Furin, Wdr73, Sec11a, Gm44899, Alpk3, Platr32, Rps17, Rpl7a-ps9, Ramac, Gm10160, Tm6sf1, Gm45014, Gm45867, Gm44723, Il16, ENSMUSG00000085080, Mesd, Gm49493, Zfand6, 2610206C17Rik,
Gm8183, Gm6240, Gm44704, E230029C05Rik, Gm44860, Gm45222, Tmem126a, Gm44907, Prcp, Tenm4, Gm15412, Gm15416, ENSMUSG00000089259, Rsf1, Aamdc, Gm15635, ENSMUSG00000109559, Slco2b1, ENSMUSG00000109002, Chrdl2, Ppme1, C2cd3, Fam168a, Arhgef17, P2ry2,
ENSMUSG00000083121, Clpb, Inppl1, Il18bp, Art5, Pgap2, Or55b3, Gm22504, Rrp8, Snora3, Gm24888, ENSMUSG00000105232, Zfp143, ENSMUSG00000073867, Wee1, Sbf2, ENSMUSG00000109749, Irag1, Dkk3, Mical2, ENSMUSG00000085049, Bmal1, ENSMUSG00000089348, Sox6, Arl6ip1,
Coq7, Rexo5, Eri2, Lyrm1, Eef2k, ENSMUSG00000109036, Scnn1g, Gga2, Ubfd1, Ears2, Gm14389, Gm44749, Lcmt1, Gm45092, Il4ra, Sult1a1, Gm44855, Mapk3, Ypel3, ENSMUSG00000055323, Gm57854, Ino80e, Hirip3, Mvp, Maz,
ENSMUSG00000108617, Zfp553, Sephs2, Gm44729, Prr14, Rnf40, Cfap119, Zfp668, Zfp646, Gm21974, Vkorc1, Gm45121, Gm44674, Wdr11, Nsmce4a, Tacc2, ENSMUSG00000109225, Gm10584, Gm44891, Chst15, Gm15582, Fam53b, Abraxas2, ENSMUSG00000097595, Zranb1,
Gm28747, Dhx32, D7Ertd443e, Gm45532, Ptpre, Mgmt, Ebf3, Cfap46, Gm16201, Bet1l, Ric8a, Gm45785, Sirt3, Psmd13, Ifitm1, Irf7, Cracr2b, Tspan4, Chid1, Mob2, Mrpl23, Tspan32os, Gm44732, Gm14376, Ppfia1,
Gm16180, Insr, Pnpla6, Zfp958, Gm7461, Gm6410, Gm44910, ENSMUSG00000098978, Gm31463, Efnb2, ENSMUSG00000040467, Gm39128, Gm32540, 4833411C07Rik, ENSMUSG00000109291, 3930402G23Rik, Irs2, 9530052E02Rik, Rab20, ENSMUSG00000096957, Mcf2l, Cln8, ENSMUSG00000098322, ENSMUSG00000089459, ENSMUSG00000094608,
Mcph1, Nek3, Thsd1, ENSMUSG00000097042, Plat, Gm45555, Gm45412, Gm45163, Gm30692, Gm26714, ENSMUSG00000109237, Ido2, Adam3, 5430421F17Rik, Gm45237, Letm2, ENSMUSG00000043794, Nsd3, Kcnu1, Gm45411, ENSMUSG00000087981, 2310008N11Rik, Erlin2, Eif4ebp1, Dusp26,
Pofut3, ENSMUSG00000097442, Gm26978, Rbpms, Gm9951, Dctn6, Gm29243, Gm45349, Gm8268, ENSMUSG00000054247, 5430403N17Rik, Gm38414, Trmt9b, Dlc1, B430010I23Rik, Frg1, Fat1, ENSMUSG00000110409, Sorbs2, Pdlim3, Snx25, Gm8575, Gm45479, Gm45481, Cdkn2aip,
Tenm3, Hpgd, 2500002B13Rik, Galntl6, Clcn3, ENSMUSG00000045746, 1700001D01Rik, Tll1, Mir710, ENSMUSG00000110157, Gm22018, Sh2d4a, 1700125H03Rik, Csgalnact1, Ints10, Lpl, Zfp781a, Gmip, Ndufa13, Tssk6, Yjefn3, Slc25a42, Fkbp8, Kxd1, Pgpep1,
Mir7240, Ushbp1, Gtpbp3, Plvap, Ccdc194, Unc13a, Jak3, B3gnt3, Zfp961, Fam32a, F2rl3, Prmt9, Lsm6, Zfp827, Smarca5, Noazfp, Tbc1d9, ENSMUSG00000074228, Elmod2, Ptger1, Gm45778, Gm26887, Zswim4, Nfix, Gcdh,
Rnaseh2a, Tnpo2, Fbxw9, A230103J11Rik, Zfp791, Orc6, Mylk3, Dnaja2, Neto2, Mir8109, N4bp1, ENSMUSG00000098534, Gm27168, Nkd1, Cyld, Gm45293, ENSMUSG00000110216, ENSMUSG00000099812, Mmp2, Gm30606, Gm15890, ENSMUSG00000081436, ENSMUSG00000109997, Ciao2b, Ces2b,
Hsf4, Lrrc36, Agrp, Gm5914, Gfod2, Smpd3, Vps4a, Gm16208, ENSMUSG00000083734, ENSMUSG00000102271, Zfhx3, Gm38042, Txnl4b, Dhx38, Pkd1l3, Zfp821, Il34, ENSMUSG00000085068, Cog4, Sf3b3, Fcsk, Gm22827, Nudt7, Wwox, Dynlrb2,
Cdyl2, Cmip, Sdr42e1, Mbtps1, Kcng4, ENSMUSG00000110453, Gm45747, Crispld2, Gm38379, 6430548M08Rik, Gse1, 1700016A09Rik, Gins2, ENSMUSG00000097773, ENSMUSG00000104484, ENSMUSG00000097087, Gm28324, Foxl1, Gm37609, ENSMUSG00000097783, Map1lc3b, Rnf166, Ctu2, Gm26497, Ankrd11,
2810013P06Rik, Sult5a1, Rhou, Ccsap, Nup133, Gm45890, Urb2, Mir1967, Agt, Sipa1l2, Tarbp1, Gm26759, Gm31718, Pard3, Zfp1006, Alkbh8, Kbtbd3, Aasdhppt, Casp4, Casp12, Pdgfd, Gm48675, Cfap300, Phxr4, Gm17571,
Maml2, Gm47535, 1700019J19Rik, Cwc15, Kdm4d, Med17, Smco4, Zfp558, Zfp26, Fbxl12, Ubl5, Mrpl4, Icam5, Mir1900, Gm47079, Fdx2, Gm49373, Ldlr, ENSMUSG00000097155, Spc24, Dock6, Swsap1, Zfp653, Gm16845, Gm49318,
Herpud2, Gm29642, Septin7, Glb1l3, Acad8, Thyn1, Vps26b, Ncapd3, Gm18585, Arhgap32, Kcnj1, Fli1, Gm31871, Gm47785, ENSMUSG00000089465, St3gal4, Ddx25, Pus3, Pknox2, Robo3, Vsig2, Scn3b, Gramd1b, ENSMUSG00000111504, Gm48742,
ENSMUSG00000076355, Gm28215, A030010E16Rik, Gm20444, Rnf26, Gm26737, Gm49380, H2ax, ENSMUSG00000105072, Gm48853, Bcl9l, Gm47205, Gm47230, Ddx6, Gm24166, Sidt2, Gm47528, 4930448E22Rik, ENSMUSG00000110864, Cadm1, Zw10, ENSMUSG00000105991, Pih1d2, Nkapd1, Dixdc1,
Fdxacb1, Cfap68, Gm25558, Pou2af2, Gm6980, Rdx, Ddx10, 4930550C14Rik, Npat, Atm, Isl2, Gm17226, Gm36940, Gm26868, Sin3a, Neil1, Scamp2, Cyp1a1, Ubl7, Ccdc33, Loxl1, Cd276, ENSMUSG00000103486, ENSMUSG00000095956, ENSMUSG00000052143,
ENSMUSG00000111147, Paqr5, Oaz2, Ciao2a, Fbxl22, Tln2, C2cd4a, Rora, Ice2, B230323A14Rik, Gm47233, Fam81a, ENSMUSG00000111631, Tcf12, ENSMUSG00000097211, Gm27255, Gm7265, ENSMUSG00000102971, Ccpg1, Pierce2, Atosa, Lysmd2, Gm37871, Bmp5, Gm38083,
Sack1b, Lrrc1, Gm47818, Cilk1, Gsta4, Cgas, Cd109, ENSMUSG00000088908, Irak1bp1, Phip, Gm39384, ENSMUSG00000111820, Ttk, Gm48832, Ibtk, Zfp949, Plscr1, Plscr2, Plscr4, Gm5370, Mir7656, Gm47168, Gm37805, Gk5, ENSMUSG00000102097,
Slc25a36, Faim, Gm1123, Pik3cb, Mras, Armc8, Cldn18, Nck1, Gm37962, Gm37314, Ppp2r3a, ENSMUSG00000100807, Mir7243, Slco2a1, ENSMUSG00000065466, Gm22595, Trf, Mrpl3, Atp2c1, Twf2, Dcaf1, Mapkapk3, Cish, Gm17040, Gm17041,
Hyal1, Mon1a, Gm23856, Ip6k1, 4930535L15Rik, Dag1, Klhdc8b, Ccdc71, Impdh2, Slc25a20, Ip6k2, Gm37284, Pfkfb4, Gm38004, Trex1, Gm7628, Nme6, ENSMUSG00000070282, Kif9, Klhl18, Myl3, Ccrl2, ENSMUSG00000089718, Clasp2, Trim71,
Tgfbr2, Eomes, Gm33460, ENSMUSG00000088713, Scn11a, Wdr48, Gm2449, Gm47063, ENSMUSG00000110730, Gm47111, Gm47113, Gask1a, Gm39465, Gm26797, Gm47133, Zkscan7, 1110059G10Rik, Kif15, Gm47159, Lztfl1, Fyco1, Ppp2r3d, Magix, Wdr45, Gm45208,
Ccdc120, Gm6787, Wdr13, 4930402K13Rik, Xk, Otc, Gm14493, Maob, Ndp, Ndufb11, Rbm10, Araf, Zfp182, Wdr44, Dock11, Gm14541, Steep1, Septin6, Nkap, Lamp2, Thoc2, Stag2, Firre, Mir322, Plac1,
Mospd1, Arhgef6, Fmr1, ENSMUSG00000098736, Eola1, Fate1, Zfp275, Hcfc1, Tafazzin, Dnase1l1, ENSMUSG00000015290, Pls3, ENSMUSG00000065758, Zfx, Klhl15, Zc4h2, Heph, Hsf3, Eda2r, Ophn1, Efnb1, Gm14809, Gm14808, Gm27510, Gm24577,
Foxo4, ENSMUSG00000083897, Hdac8, Gm19200, Xist, ENSMUSG00000083502, 5530601H04Rik, Atrx, Cysltr1, Lpar4, 2810403D21Rik, Brwd3, Hmgn5, Klhl4, Rpl36a, Armcx4, B230119M05Rik, Armcx1, Tceal9, ENSMUSG00000088864, Pwwp3b, Radx, Cldn2, Rbm41, Tsc22d3,
Nxt2, Acsl4, Il13ra2, Vcf2, Itih6, Phf8, Huwe1, Shroom2, Sh3kbp1, Nhs, Ctps2, Bmx, Gm15261, Mid1, Ddx3y
